acyl-CoA dehydrogenase activity
Dictyostelium discoideum, Gene Ontology annotations

Catalysis of the reaction: a 2,3-saturated acyl-CoA + H+ oxidized [electron-transfer flavoprotein] = a (2E)-enoyl-CoA + reduced [electron-transfer flavoprotein].

Identifier: GO:0003995
Synonyms: acyl CoA dehydrogenase activity; acyl coenzyme A dehydrogenase activity; acyl-CoA reductase activity
Parent terms: is a oxidoreductase activity, acting on the CH-CH group of donors, with a flavin as acceptor
Child terms with annotated genes: glutaryl-CoA dehydrogenase activity (1); short-chain fatty acyl-CoA dehydrogenase activity (3)
Aspect: molecular function
Evidence codes: IBA biological aspect of ancestor; IEA electronic annotation

Genes annotated directly (2):
- acadsb (acyl-CoA dehydrogenase): enables, IEA; IBA
- DDB_G0270352 (hypothetical protein): enables, IEA; IBA

Genes annotated directly: enables, IEA (4):
- acad8 (acyl-CoA dehydrogenase)
- DDB_G0274585 (hypothetical protein)
- gcdh (glutaryl-CoA dehydrogenase)
- ivdA (isovaleryl-CoA dehydrogenase, mitochondrial)
